Organism: Homo sapiens
Source: Enrichr library Rummagene signatures
Set type: gene sets mined from supplementary tables of open-access papers
Resource: https://rummagene.com/

Labelled down (18):
- CCDC82 (coiled-coil domain containing 82)
- CEP250 (centrosomal protein 250)
- GIGYF1 (GRB10 interacting GYF protein 1)
- GPR162 (G protein-coupled receptor 162)
- IGDCC4 (immunoglobulin superfamily DCC subclass member 4)
- KANK1 (KN motif and ankyrin repeat domains 1)
- KCNJ5 (potassium inwardly rectifying channel subfamily J member 5)
- LRP1 (LDL receptor related protein 1)
- MYH11 (myosin heavy chain 11)
- MYOF (myoferlin)
- NLRC3 (NLR family CARD domain containing 3)
- NOTCH2 (notch receptor 2)
- NPHP3 (nephrocystin 3)
- PSME1 (proteasome activator subunit 1)
- PTPRU (protein tyrosine phosphatase receptor type U)
- RYR2 (ryanodine receptor 2)
- TGM2 (transglutaminase 2)
- UNC5B (unc-5 netrin receptor B)

Gene list: PMC8421733-Data Sheet 1.xlsx-Table 2-Table 2 Overlap Between DEG-HH And SLV-DN-MH Gene Lists
Study: PMC8421733
